Gillespie syndrome
Drosophila melanogaster, Alliance of Genome Resources disease annotations

A syndrome characterized by iris hypoplasia, congenital hypotonia, cerebellar hypoplasia, variably cognitive impairment, and ataxia that has material basis in heterozygous, homozygous, or compound heterozygous mutation in the ITPR1 gene on chromosome 3p26.1.

Identifier: DOID:0111578
Synonyms: aniridia, cerebellar ataxia, and mental deficiency; aniridia, cerebellar ataxia, and mental retardation; aniridia-cerebellar ataxia-intellectual disability syndrome; aniridia, cerebellar ataxia, mental deficiency; GLSP; partial aniridia-cerebellar ataxia-mental retardation
Parent terms: is a autosomal genetic disease; is a cerebellar ataxia; is a intellectual disability; is a aniridia; is a syndrome
Evidence codes: IEA electronic annotation

Associated genes (1):
- Itpr (Inositol 1,4,5,-trisphosphate receptor): implicated via orthology, IEA based on ITPR1 (Hsa)
